Organism: Homo sapiens
Source: Harmonizome dataset GeneRIF Biological Term Annotations
Set type: biological term
Association: gene-biological term associations from literature-supported statements describing functions of genes
Measurement: association by literature curation

Genes (38):
ADORA1, ALDH2, APOBEC3G, APP, BDNF, BRAF, CA2, CCR5, CD34, CDKN2A, CYP1A1, DRD2, HTR2A, HUWE1, IL6, JAK2, KCNQ3, KDR, MC1R, MCPH1, MECP2, MTHFR, MYB, PLK1, PRC1,
PRICKLE1, PROM1, RECQL4, SNCA, SOD1, TARDBP, TFPI, TGFB1, TNNT2, TP53, VASP, VEGFA, ZIC2

Gene list: too
